Organism: Homo sapiens
Source: miEAA, miRTarBase mature

microRNAs (9):
hsa-miR-20b-3p, hsa-miR-218-5p, hsa-miR-2682-3p, hsa-miR-3137, hsa-miR-3152-5p, hsa-miR-4774-3p, hsa-miR-6781-3p, hsa-miR-6836-3p, hsa-miR-6882-5p

microRNA set: STARD4
